Gene list: Myopathy congenital
Species: Homo sapiens
Database: Enrichr library Rare Diseases GeneRIF Gene Lists
Set type: genes associated with a disease
Resource: https://www.ncbi.nlm.nih.gov/gene/about-generif

Genes (102):
- FKTN (fukutin)
- ABHD5 (abhydrolase domain containing 5, lysophosphatidic acid acyltransferase)
- RYR1 (ryanodine receptor 1)
- CHRND (cholinergic receptor nicotinic delta subunit)
- MTMR12 (myotubularin related protein 12)
- TNNI2 (troponin I2, fast skeletal type)
- TRPV4 (transient receptor potential cation channel subfamily V member 4)
- GFER (growth factor, augmenter of liver regeneration)
- AGK (acylglycerol kinase)
- DAG1 (dystroglycan 1)
- MEGF10 (multiple EGF like domains 10)
- GMPPB (GDP-mannose pyrophosphorylase B)
- MYH2 (myosin heavy chain 2)
- LARGE1 (LARGE xylosyl- and glucuronyltransferase 1)
- DOK7 (docking protein 7)
- HACD1 (3-hydroxyacyl-CoA dehydratase 1)
- SELENON (selenoprotein N)
- DMD (dystrophin)
- TTN (titin)
- POLG (DNA polymerase gamma, catalytic subunit)
- LMOD3 (leiomodin 3)
- CHKB (choline kinase beta)
- CAVIN1 (caveolae associated protein 1)
- BAG3 (BAG cochaperone 3)
- CAV1 (caveolin 1)
- PNPLA2 (patatin like domain 2, triacylglycerol lipase)
- BIN1 (bridging integrator 1)
- ACTA1 (actin alpha 1, skeletal muscle)
- FKBP14 (FKBP prolyl isomerase 14)
- SYNE1 (spectrin repeat containing nuclear envelope protein 1)
- CRPPA (CDP-L-ribitol pyrophosphorylase A)
- NEB (nebulin)
- MTMR14 (myotubularin related protein 14)
- LAMA2 (laminin subunit alpha 2)
- FBN2 (fibrillin 2)
- COL6A6 (collagen type VI alpha 6 chain)
- DES (desmin)
- ACVR1 (activin A receptor type 1)
- POMT1 (protein O-mannosyltransferase 1)
- COL6A3 (collagen type VI alpha 3 chain)
- DPAGT1 (dolichyl-phosphate N-acetylglucosaminephosphotransferase 1)
- ORAI1 (ORAI calcium release-activated calcium modulator 1)
- INPP5K (inositol polyphosphate-5-phosphatase K)
- MYH3 (myosin heavy chain 3)
- RAPSN (receptor associated protein of the synapse)
- MTM1 (myotubularin 1)
- B3GALNT2 (beta-1,3-N-acetylgalactosaminyltransferase 2)
- MUSK (muscle associated receptor tyrosine kinase)
- FHL1 (four and a half LIM domains 1)
- POMK (protein O-mannose kinase)
- KIF21A (kinesin family member 21A)
- PLOD2 (procollagen-lysine,2-oxoglutarate 5-dioxygenase 2)
- ZMPSTE24 (zinc metallopeptidase STE24)
- LAMA1 (laminin subunit alpha 1)
- GFPT1 (glutamine--fructose-6-phosphate transaminase 1)
- CHRNG (cholinergic receptor nicotinic gamma subunit)
- SCN4A (sodium voltage-gated channel alpha subunit 4)
- DYNC1H1 (dynein cytoplasmic 1 heavy chain 1)
- SSPN (sarcospan)
- MYOT (myotilin)
- DMPK (DM1 protein kinase)
- SMAD4 (SMAD family member 4)
- STIM1 (stromal interaction molecule 1)
- ECEL1 (endothelin converting enzyme like 1)
- TPM3 (tropomyosin 3)
- TPM2 (tropomyosin 2)
- MYBPC1 (myosin binding protein C1)
- CFL2 (cofilin 2)
- POMGNT1 (protein O-linked mannose N-acetylglucosaminyltransferase 1 (beta 1,2-))
- SYNC (syncoilin, intermediate filament protein)
- CACNA1S (calcium voltage-gated channel subunit alpha1 S)
- KLHL40 (kelch like family member 40)
- DNM2 (dynamin 2)
- FLNC (filamin C)
- MTMR3 (myotubularin related protein 3)
- GLE1 (GLE1 RNA export mediator)
- MBNL1 (muscleblind like splicing regulator 1)
- CRYAB (crystallin alpha B)
- MYH7 (myosin heavy chain 7)
- LDB3 (LIM domain binding 3)
- PIEZO2 (piezo type mechanosensitive ion channel component 2)
- ITGA7 (integrin subunit alpha 7)
- CHRNE (cholinergic receptor nicotinic epsilon subunit)
- FKRP (fukutin related protein)
- CHST14 (carbohydrate sulfotransferase 14)
- POMT2 (protein O-mannosyltransferase 2)
- DYSF (dysferlin)
- BICD2 (BICD cargo adaptor 2)
- CNTNAP1 (contactin associated protein 1)
- COL6A5 (collagen type VI alpha 5 chain)
- CCN2 (cellular communication network factor 2)
- LMNA (lamin A/C)
- MYPN (myopalladin)
- FKBP10 (FKBP prolyl isomerase 10)
- GNE (glucosamine (UDP-N-acetyl)-2-epimerase/N-acetylmannosamine kinase)
- CAPN3 (calpain 3)
- COL6A1 (collagen type VI alpha 1 chain)
- COL6A2 (collagen type VI alpha 2 chain)
- TNNT1 (troponin T1, slow skeletal type)
- CLCN1 (chloride voltage-gated channel 1)
- MTMR2 (myotubularin related protein 2)
- SACS (sacsin molecular chaperone)
